ABalppapa
Caenorhabditis elegans, Alliance of Genome Resources curated wild-type expression

embryonic cell

Identifier: WBbt:0005846
Parent terms: is a embryonic cell

Genes expressed here (5):
- elt-6 (Transcription factor elt-6): (Nematoda Life Stage, in situ reporter) PMID:11532911
- cnd-1 (Neurogenic differentiation factor 1): (Nematoda Life Stage, in situ reporter) PMID:18587405
- egl-18 (Putative transcription factor egl-18): (Nematoda Life Stage, in situ reporter) PMID:11532911
- hlh-2 (Helix-loop-helix protein hlh-2): (Nematoda Life Stage, immunohistochemistry) PMID:9187144
- pes-1 (Forkhead box protein pes-1): (Nematoda Life Stage, in situ reporter) PMID:8162851
